# ALDRIN

Organism: Homo sapiens
Source: DGIdb

Targets (4):
- CXCL8 (C-X-C motif chemokine ligand 8): DTC
- CYP3A4 (cytochrome P450 family 3 subfamily A member 4): DTC
- NFE2L2 (NFE2 like bZIP transcription factor 2): DTC
- RORC (RAR related orphan receptor C): DTC
